RPRD2 (Homo sapiens): relations recorded in MSigDB transcription factor motif sets

RPRD2 has its expression controlled by ESRRA; FOXN1; FOXO4; GFI1; GTF3A; HLF; HSF1; MAZ; MYB; NRF1; PAX4; SF1; SMAD1; XBP1; YY1; ZEB1.